microRNA set: TRIM50
Species: Homo sapiens
Database: miEAA, miRTarBase mature

microRNAs (1):
- hsa-miR-335-5p
